Organism: Homo sapiens
Source: Gene Ontology annotations
Aspect: biological process
Evidence codes: IMP mutant phenotype

Genes annotated directly (1):
- FASTKD4 (FASTK mitochondrial RNA regulator 4): involved in, IMP PMID:28335001

Further genes annotated to more specific terms (2):
ANGEL1 ANGEL2

GO term: mitochondrial mRNA processing
Steps involved in processing precursor RNAs arising from transcription of operons in the mitochondrial genome into mature mRNAs.
Identifier: GO:0090615
Parent terms: is a mitochondrial RNA metabolic process; is a mitochondrial RNA processing; is a mRNA processing
Child terms with annotated genes: mitochondrial mRNA 3'-end processing (2)
